Organism: Mus musculus
Source: MSigDB 2026.2.Mm, GO biological process

Members (12):
Sigmar1, Glul, Mcrs1, Pinx1, Cops9, Nvl, Cacnb4, Cdkn2a, Nmd3, Polr1a, Npm1, Tert

Gene set: GOBP_REGULATION_OF_PROTEIN_LOCALIZATION_TO_NUCLEOLUS
regulation of protein localization to nucleolus
Exact source: GO:1904749
